Organism: Homo sapiens
Source: miEAA, GO Annotations indirect mature

microRNAs (54):
- hsa-miR-4433b-3p
- hsa-miR-181b-5p
- hsa-miR-194-5p
- hsa-miR-6841-5p
- hsa-miR-4472
- hsa-miR-4745-5p
- hsa-miR-9-5p
- hsa-miR-26b-5p
- hsa-miR-6867-5p
- hsa-miR-4465
- hsa-miR-7109-5p
- hsa-miR-1305
- hsa-miR-4447
- hsa-miR-193b-3p
- hsa-miR-6818-5p
- hsa-miR-1296-3p
- hsa-miR-6885-3p
- hsa-miR-6835-5p
- hsa-let-7b-5p
- hsa-miR-4481
- hsa-miR-328-5p
- hsa-miR-23b-3p
- hsa-miR-200c-3p
- hsa-miR-130b-5p
- hsa-miR-615-3p
- hsa-miR-4758-5p
- hsa-miR-574-5p
- hsa-miR-1238-5p
- hsa-miR-30a-3p
- hsa-miR-129-5p
- hsa-miR-429
- hsa-miR-181d-5p
- hsa-miR-555
- hsa-miR-30c-5p
- hsa-miR-200b-3p
- hsa-miR-4428
- hsa-miR-374a-5p
- hsa-miR-3173-3p
- hsa-miR-6795-5p
- hsa-miR-6891-5p
- hsa-miR-1297
- hsa-miR-150-5p
- hsa-miR-26a-5p
- hsa-miR-574-3p
- hsa-miR-6755-5p
- hsa-miR-92a-3p
- hsa-miR-595
- hsa-miR-25-3p
- hsa-miR-140-5p
- hsa-miR-6885-5p
- hsa-miR-182-5p
- hsa-miR-149-5p
- hsa-miR-498-5p
- hsa-miR-6887-5p

microRNA set: histone H3K122 acetyltransferase activity (GO:0140908)
